Organism: Sus scrofa
Source: Gene Ontology annotations
Aspect: biological process
Evidence codes: IBA biological aspect of ancestor

Genes annotated directly (2):
- TENT4A (terminal nucleotidyltransferase 4A): involved in, IBA
- TENT4B (terminal nucleotidyltransferase 4B): involved in, IBA

GO term: polyadenylation-dependent ncRNA catabolic process
The chemical reactions and pathways resulting in the breakdown of a noncoding RNA (ncRNA) molecule, initiated by the enzymatic addition of a sequence of adenylyl residues (polyadenylation) at the 3' end the target ncRNA.
Identifier: GO:0043634
Parent terms: is a polyadenylation-dependent RNA catabolic process
